Brd2 (bromodomain containing 2) (part 4 of 4)
Mus musculus, TFLink, small- and large-scale evidence

Targets, continued:
Sgo2b Sgpl1 Sgpp1 Sgpp2 Sgsh Sgsm1 Sgsm2 Sgsm3 Sgta Sgtb Sh2b1 Sh2b2 Sh2b3 Sh2d2a Sh2d3c Sh2d4a Sh2d4b Sh2d5 Sh2d6 Sh3bgr Sh3bgrl Sh3bgrl2 Sh3bgrl3 Sh3bp1 Sh3bp2
Sh3bp4 Sh3bp5 Sh3bp5l Sh3d19 Sh3gl1 Sh3gl2 Sh3gl3 Sh3glb1 Sh3glb2 Sh3kbp1 Sh3pxd2a Sh3rf1 Sh3rf2 Sh3rf3 Sh3tc1 Sh3tc2 Sh3yl1 Shank2 Shank3 Sharpin Shb Shbg Shc1 Shc3 Shc4
Shcbp1 Shcbp1l Shd Shf Shfl Shisa2 Shisa3 Shisa4 Shisa5 Shisa6 Shisa7 Shisa9 Shisal2a Shisal2b Shkbp1 Shld1 Shld2 Shmt1 Shmt2 Shoc2 Shox2 Shpk Shprh Shq1 Shroom1
Shroom2 Shroom3 Shroom4 Siae Siah1a Siah1b Siah2 Sidt1 Sidt2 Siglec5 Siglecg Sigmar1 Sik1 Sik2 Sik3 Sike1 Sil1 Simc1 Sin3a Sin3b Sinhcaf Sipa1 Sipa1l1 Sipa1l3 Sir2l1
Siral2 Sirpa Sirt1 Sirt2 Sirt3 Sirt4 Sirt6 Sirt7 Six1 Six4 Six5 Ska1 Ska2 Ska3 Skap1 Skap2 Ski Skic2 Skic3 Skic8 Skil Skp1 Skp2 Sla Slain1
Slain2 Slamf1 Slbp Slc10a3 Slc10a4-ps Slc10a7 Slc11a1 Slc11a2 Slc12a2 Slc12a3 Slc12a4 Slc12a5 Slc12a6 Slc12a7 Slc12a8 Slc12a9 Slc13a2 Slc15a1 Slc15a3 Slc15a4 Slc16a1 Slc16a10 Slc16a11 Slc16a13 Slc16a14
Slc16a3 Slc16a6 Slc17a5 Slc17a7 Slc17a8 Slc17a9 Slc18a2 Slc18b1 Slc19a1 Slc19a2 Slc1a1 Slc1a2 Slc1a3 Slc1a4 Slc1a5 Slc1a6 Slc1a7 Slc20a1 Slc20a2 Slc22a15 Slc22a17 Slc22a20 Slc22a21 Slc22a23 Slc22a4
Slc22a5 Slc23a2 Slc23a4 Slc24a2 Slc24a3 Slc25a1 Slc25a10 Slc25a11 Slc25a12 Slc25a13 Slc25a14 Slc25a15 Slc25a16 Slc25a17 Slc25a19 Slc25a20 Slc25a22 Slc25a23 Slc25a24 Slc25a25 Slc25a26 Slc25a27 Slc25a28 Slc25a29 Slc25a3
Slc25a30 Slc25a31 Slc25a32 Slc25a33 Slc25a34 Slc25a35 Slc25a36 Slc25a38 Slc25a39 Slc25a4 Slc25a40 Slc25a42 Slc25a43 Slc25a44 Slc25a45 Slc25a46 Slc25a5 Slc25a51 Slc25a53 Slc26a11 Slc26a2 Slc26a5 Slc26a6 Slc26a8 Slc27a2
Slc27a6 Slc29a1 Slc29a2 Slc29a3 Slc2a1 Slc2a12 Slc2a13 Slc2a3 Slc2a4 Slc2a5 Slc2a6 Slc2a8 Slc2a9 Slc30a1 Slc30a2 Slc30a3 Slc30a5 Slc30a6 Slc30a7 Slc30a9 Slc31a1 Slc31a2 Slc33a1 Slc33a2 Slc35a1
Slc35a2 Slc35a3 Slc35a4 Slc35a5 Slc35b1 Slc35b2 Slc35b3 Slc35b4 Slc35c1 Slc35d1 Slc35d2 Slc35e1 Slc35e2 Slc35e3 Slc35f2 Slc35f3 Slc35f4 Slc35f5 Slc35f6 Slc35g1 Slc35h1 Slc36a1 Slc36a4 Slc37a1 Slc37a2
Slc37a3 Slc37a4 Slc38a1 Slc38a10 Slc38a11 Slc38a12 Slc38a2 Slc38a3 Slc38a6 Slc38a7 Slc38a8 Slc38a9 Slc39a1 Slc39a10 Slc39a11 Slc39a13 Slc39a14 Slc39a2 Slc39a3 Slc39a4 Slc39a6 Slc39a7 Slc39a8 Slc39a9 Slc3a2
Slc40a1 Slc41a1 Slc41a2 Slc41a3 Slc43a1 Slc43a2 Slc43a3 Slc44a1 Slc44a2 Slc44a3 Slc44a4 Slc44a5 Slc45a2 Slc45a3 Slc45a4 Slc46a2 Slc46a3 Slc47a2 Slc48a1 Slc49a3 Slc49a4 Slc4a11 Slc4a1ap Slc4a2 Slc4a3
Slc4a4 Slc4a7 Slc4a8 Slc50a1 Slc51a Slc52a2 Slc52a3 Slc5a10 Slc5a11 Slc5a3 Slc5a6 Slc60a1 Slc60a2b Slc61a1 Slc66a1 Slc66a2 Slc66a3 Slc67a1 Slc67a2 Slc68a1 Slc68a2 Slc6a11 Slc6a16 Slc6a17 Slc6a19
Slc6a2 Slc6a20a Slc6a21 Slc6a4 Slc6a5 Slc6a6 Slc6a7 Slc6a8 Slc6a9 Slc71a2 Slc72a1 Slc75a1 Slc7a1 Slc7a10 Slc7a11 Slc7a2 Slc7a3 Slc7a4 Slc7a5 Slc7a6 Slc7a6os Slc7a7 Slc7a8 Slc7a9 Slc8a2
Slc8a3 Slc8b1 Slc9a1 Slc9a2 Slc9a3 Slc9a5 Slc9a6 Slc9a8 Slc9a9 Slc9b1 Slc9d1 Slco1b2 Slco3a1 Slco4a1 Slco4c1 Slco5a1 Slf1 Slf2 Slfn1 Slfn2 Slfn3 Slfn5 Slfn8 Slfn9 Slirp
Slit1 Slit2 Slit3 Slitrk3 Slitrk5 Slk Slmap Slpi Sltm Slu7 Slx1b Slx4 Slx4ip Slx9 Smad2 Smad3 Smad4 Smad5 Smad6 Smad7 Smad9 Smagp Smap1 Smap2 Smarca1
Smarca4 Smarca5 Smarcad1 Smarcal1 Smarcb1 Smarcc1 Smarcc2 Smarcd1 Smarcd2 Smarcd3 Smarce1 Smc1a Smc1b Smc2 Smc3 Smc4 Smc6 Smchd1 Smcr8 Smdt1 Smg1 Smg5 Smg6 Smg7 Smg8
Smg9 Smim1 Smim10l1 Smim11 Smim12 Smim13 Smim14 Smim17 Smim19 Smim20 Smim22 Smim24 Smim29 Smim3 Smim30 Smim33 Smim35 Smim41 Smim45 Smim7 Smim8 Smn1 Smndc1 Smo Smoc1
Smox Smpd1 Smpd2 Smpd3 Smpd4 Smpd5 Smpdl3a Sms Smtn Smtnl1 Smtnl2 Smu1 Smurf1 Smurf2 Smyd2 Smyd3 Smyd4 Smyd5 Snai1 Snai2 Snai3 Snap23 Snap25 Snap29 Snap47
Snapc1 Snapc2 Snapc3 Snapc4 Snapc5 Snapin Snca Sncaip Sncb Snd1 Sned1 Snf8 Snhg11 Snhg16 Snip1 Snn Snrk Snrnp200 Snrnp25 Snrnp27 Snrnp35 Snrnp40 Snrnp48 Snrnp70 Snrpa
Snrpa1 Snrpb Snrpb2 Snrpc Snrpd1 Snrpd2 Snrpd3 Snrpe Snrpg Snrpn Snta1 Sntb1 Sntb2 Sntg1 Sntg2 Snu13 Snupn Snurf Snx1 Snx10 Snx11 Snx12 Snx13 Snx14 Snx15
Snx16 Snx17 Snx18 Snx19 Snx2 Snx20 Snx21 Snx25 Snx27 Snx29 Snx3 Snx30 Snx31 Snx32 Snx33 Snx4 Snx5 Snx6 Snx7 Snx8 Snx9 Soat1 Soat2 Sobp Socs1
Socs2 Socs3 Socs4 Socs5 Socs6 Socs7 Sod1 Sod2 Son Sorbs2 Sorbs3 Sorcs1 Sorcs2 Sorcs3 Sord Sorl1 Sort1 Sos1 Sos2 Sostdc1 Sowahb Sowahc Sox11 Sox12 Sox13
Sox15 Sox17 Sox21 Sox4 Sox5 Sox6 Sox8 Sox9 Sp1 Sp100 Sp2 Sp3 Sp4 Spa17 Spaar Spaca1 Spaca6 Spaca7b Spaca9 Spag1 Spag16 Spag4 Spag5 Spag6 Spag7
Spag9 Sparc Spart Spast Spata1 Spata13 Spata17 Spata2 Spata20 Spata21 Spata22 Spata25 Spata2l Spata3 Spata31d1b Spata31e2 Spata33 Spata45 Spata6 Spata6l Spata7 Spats1 Spats2 Spats2l Spc24
Spc25 Spcs1 Spcs2 Spcs3 Spdef Spdl1 Spdya Spdye4b Specc1 Specc1l Spef1 Spef1l Spef2 Speg Spesp1 Spg11 Spg7 Sphk1 Sphk2 Spi1 Spic Spice1 Spidr Spin1 Spin2c
Spin4 Spindoc Spink10 Spink2 Spint1 Spint2 Spire2 Spmip7 Spmip8 Spn Spns1 Spns2 Spns3 Spo11 Spock1 Spock2 Spock3 Spon2 Spop Spopl Spout1 Spp1 Sppl2a Sppl2b Sppl3
Spr Spred1 Spred2 Spred3 Spring1 Sprn Sprtn Spry1 Spry2 Spry4 Spryd3 Spryd4 Spryd7 Spsb1 Spsb3 Spsb4 Spta1 Sptan1 Sptb Sptbn1 Sptbn4 Sptlc1 Sptlc2 Sptssa Spty2d1
Sqle Sqor Sqstm1 Sra1 Srbd1 Src Srcap Srcin1 Srd5a1 Srd5a3 Srebf1 Srebf2 Srek1ip1 Srf Srfbp1 Srgap1 Srgap2 Srgap3 Srgn Sri Srl Srm Srp14 Srp19 Srp68
Srp72 Srp9 Srpk1 Srpk2 Srpra Srr Srrd Srrm1 Srrm2 Srrm3 Srrm4 Srrt Srsf1 Srsf10 Srsf11 Srsf12 Srsf2 Srsf3 Srsf4 Srsf5 Srsf6 Srsf7 Srsf9 Srxn1 Ss18
Ss18l1 Ss18l2 Ssb Ssbp1 Ssbp2 Ssbp3 Ssbp4 Ssc4d Ssh1 Ssh2 Ssh3 Ssmem1 Ssna1 Sspn Sspo Ssr1 Ssr2 Ssr3 Ssr4 Ssrp1 Sstr2 Sstr4 Ssu72 Ssx2ip St13
St3gal2 St3gal3 St3gal4 St3gal5 St3gal6 St6gal1 St6gal2 St6galnac2 St6galnac3 St6galnac4 St6galnac6 St7 St7l St8sia1 St8sia3 St8sia4 St8sia5 St8sia6 Stab1 Stac2 Stac3 Stag1 Stag2 Stag3 Stam
Stam2 Stambp Stambpl1 Stap1 Stap2 Stard10 Stard13 Stard3 Stard3nl Stard4 Stard5 Stard6 Stard7 Stard9 Stat3 Stat5a Stat5b Stat6 Stau1 Stau2 Stbd1 Stc2 Steap1 Steap2 Steap3
Stil Stim1 Stim2 Stimate Sting1 Stip1 Stk10 Stk11 Stk11ip Stk16 Stk17b Stk24 Stk25 Stk26 Stk3 Stk31 Stk32a Stk32b Stk32c Stk33 Stk35 Stk36 Stk38 Stk38l Stk39
Stk4 Stk40 Stkld1 Stmn1 Stmn2 Stmnd1 Stn1 Stom Stoml1 Stoml2 Ston1 Ston2 Stox1 Stox2 Stpg1 Stpg2 Stpg4 Stra6 Strada Stradb Strap Strbp Strip1 Strip2 Strn
Strn3 Strn4 Stt3a Stt3b Stub1 Stx11 Stx12 Stx16 Stx17 Stx18 Stx1a Stx1b Stx2 Stx3 Stx4a Stx5a Stx6 Stx7 Stx8 Stxbp1 Stxbp2 Stxbp3 Stxbp4 Stxbp5 Stxbp5l
Stxbp6 Styk1 Styx Styxl1 Sub1 Sucla2 Suclg1 Suco Suds3 Sufu Sugct Sugp1 Sugp2 Sugt1 Sulf1 Sulf2 Sult1d1 Sult2a4 Sult2b1 Sult4a1 Sult5a1 Sumf1 Sumf2 Sumo1 Sumo2
Sumo3 Sun1 Sun2 Sun3 Suox Supt16 Supt20 Supt3 Supt4a Supt5 Supt6 Supt7l Supv3l1 Surf1 Surf2 Surf4 Surf6 Susd1 Susd3 Susd5 Susd6 Suv39h1 Suv39h2 Suz12 Sv2a
Sv2b Sv2c Svbp Svil Svip Swap70 Swi5 Swsap1 Swt1 Sybu Syce1 Syce2 Syce3 Sycn Sycp2 Sycp2l Sycp3 Syde1 Syde2 Syf2 Syk Sympk Syn1 Syn3 Syncrip
Syndig1 Syndig1l Syne1 Syne2 Syne3 Syne4 Syngap1 Syngr1 Syngr2 Syngr3 Syngr4 Synj1 Synj2 Synj2bp Synm Synpo Synpo2 Synrg Sypl1 Sys1 Syt1 Syt11 Syt12 Syt14 Syt15
Syt16 Syt2 Syt3 Syt5 Syt6 Syt7 Syt8 Syt9 Sytl1 Syvn1 Szrd1 Szt2 T Taar7f Tab1 Tab2 Tab3 Tac1 Tacc1 Tacc3 Taco1 Tacr3 Tada1 Tada2a Tada2b
Tada3 Taf1 Taf10 Taf11 Taf12 Taf13 Taf15 Taf1a Taf1b Taf1c Taf1d Taf3 Taf4 Taf4b Taf5 Taf5l Taf6 Taf6l Taf7 Taf7l2 Taf8 Taf9 Taf9b Tafa2 Tafa3
Tafa4 Tafa5 Tagap Tagln Tagln2 Tagln3 Tal1 Tal2 Taldo1 Tamalin Tamm41 Tanc1 Tanc2 Tango2 Tank Taok1 Taok2 Taok3 Tap1 Tap2 Tapbp Tapbpl Tapt1 Tarbp1 Tarbp2
Tardbp Tars1 Tars2 Tars3 Tas1r1 Tasor Tasor2 Tasp1 Tatdn1 Tatdn2 Tatdn3 Tax1bp1 Tax1bp3 Taz Tbata Tbc1d1 Tbc1d10a Tbc1d10b Tbc1d10c Tbc1d12 Tbc1d13 Tbc1d14 Tbc1d15 Tbc1d16 Tbc1d17
Tbc1d19 Tbc1d2 Tbc1d20 Tbc1d22a Tbc1d22b Tbc1d24 Tbc1d25 Tbc1d2b Tbc1d31 Tbc1d32 Tbc1d4 Tbc1d5 Tbc1d7 Tbc1d8 Tbc1d8b Tbc1d9 Tbc1d9b Tbca Tbcb Tbcc Tbccd1 Tbcd Tbce Tbcel Tbck
Tbk1 Tbkbp1 Tbl1x Tbl1xr1 Tbl2 Tbl3 Tbp Tbpl1 Tbr1 Tbrg1 Tbrg4 Tbx10 Tbx15 Tbx19 Tbx2 Tbx21 Tbx3 Tbx4 Tbx6 Tbxa2r Tbxas1 Tc2n Tcaf1 Tcaf2 Tcaim
Tcam1 Tcea1 Tcea2 Tcea3 Tceal8 Tceal9 Tceanc Tceanc2 Tcerg1 Tcerg1l Tcf12 Tcf15 Tcf19 Tcf20 Tcf24 Tcf25 Tcf3 Tcf4 Tcf7 Tcf7l2 Tcfl5 Tchp Tcim Tcirg1 Tcl1
Tcn2 Tcof1 Tcp1 Tcp11 Tcp11l1 Tcp11l2 Tcta Tcte2 Tctn1 Tctn3 Tdg Tdh Tdp1 Tdp2 Tdrd1 Tdrd12 Tdrd3 Tdrd5 Tdrd6 Tdrd7 Tdrd9 Tdrkh Tdrp Tead2 Tead3
Tec Tecpr1 Tecpr2 Tecr Tectb Tedc1 Tedc2 Teddm2 Tef Tefm Tek Tekt5 Tektl1 Telo2 Ten1 Tenm1 Tenm2 Tenm3 Tenm4 Tent2 Tent4a Tent4b Tent5a Tent5b Tent5c
Tent5d Tep1 Tepsin Terf1 Terf2 Terf2ip Tert Tes Tesc Tesk1 Tesk2 Tesmin Tet2 Tet3 Tex10 Tex11 Tex12 Tex13b Tex13c2 Tex14 Tex15 Tex19.1 Tex2 Tex22 Tex26
Tex261 Tex264 Tex30 Tex47 Tex48 Tex52 Tex9 Tfam Tfap2c Tfap4 Tfb1m Tfb2m Tfcp2 Tfcp2l1 Tfdp1 Tfdp2 Tfe3 Tfeb Tfec Tfg Tfip11 Tfpi Tfpi2 Tfpt Tfrc
Tgds Tgfa Tgfb1 Tgfb1i1 Tgfb2 Tgfb3 Tgfbi Tgfbr1 Tgfbr2 Tgfbr3 Tgfbr3l Tgfbrap1 Tgif1 Tgif2 Tgm1 Tgm2 Tgm4 Tgoln1 Tgs1 Tgtp1 Tgtp2 Tha1 Thada Thap1 Thap11
Thap12 Thap2 Thap3 Thap4 Thap7 Thbs1 Thbs2 Thbs3 Thbs4 Them4 Them7 Themis Themis2 Thg1l Thnsl1 Thoc1 Thoc2 Thoc2l Thoc3 Thoc6 Thoc7 Thop1 Thpo Thra Thrap3
Thrb Thrsp Thsd1 Thsd4 Thsd7a Thsd7b Thumpd1 Thumpd2 Thumpd3 Thyn1 Tia1 Tial1 Tiam1 Ticam1 Ticam2 Ticrr Tifa Tifab Tigar Tigd2 Tigd3 Tigd5 Timcc Timeless Timm10
Timm10b Timm13 Timm17a Timm17b Timm21 Timm22 Timm23 Timm29 Timm44 Timm50 Timm8a1 Timm8a2 Timm8b Timm9 Timmdc1 Timp1 Timp2 Timp3 Tinf2 Tiparp Tipin Tiprl Tirap Tjap1 Tjp1
Tjp2 Tjp3 Tk1 Tk2 Tkt Tlcd1 Tlcd2 Tlcd3a Tlcd4 Tlcd5 Tle1 Tle2 Tle3 Tle4 Tle5 Tle6 Tlk1 Tlk2 Tll1 Tln1 Tlnrd1 Tlr1 Tlr12 Tlr3 Tlr5
Tlr6 Tlx2 Tlx3 Tm2d1 Tm2d2 Tm2d3 Tm4sf5 Tm6sf1 Tm6sf2 Tm7sf2 Tm7sf3 Tm9sf1 Tm9sf2 Tm9sf3 Tm9sf4 Tma16 Tma7 Tmbim1 Tmbim4 Tmbim6 Tmc4 Tmc6 Tmc8 Tmcc1 Tmcc2
Tmco1 Tmco4 Tmco6 Tmed1 Tmed10 Tmed2 Tmed3 Tmed4 Tmed5 Tmed7 Tmed8 Tmed9 Tmeff1 Tmeff2 Tmem101 Tmem102 Tmem106a Tmem106b Tmem106c Tmem107 Tmem108 Tmem109 Tmem11 Tmem115 Tmem116
Tmem117 Tmem120a Tmem120b Tmem121 Tmem123 Tmem125 Tmem126a Tmem126b Tmem127 Tmem128 Tmem129 Tmem131 Tmem131l Tmem132a Tmem132c Tmem135 Tmem138 Tmem139 Tmem140 Tmem141 Tmem143 Tmem144 Tmem145 Tmem147 Tmem14a
Tmem14c Tmem150a Tmem151a Tmem154 Tmem156 Tmem160 Tmem161a Tmem161b Tmem163 Tmem164 Tmem165 Tmem167 Tmem167b Tmem168 Tmem169 Tmem170 Tmem170b Tmem171 Tmem175 Tmem176a Tmem176b Tmem177 Tmem178 Tmem178b Tmem179
Tmem179b Tmem18 Tmem181a Tmem183a Tmem184a Tmem184b Tmem184c Tmem185a Tmem185b Tmem186 Tmem19 Tmem191 Tmem192 Tmem196 Tmem198 Tmem198b Tmem201 Tmem203 Tmem205 Tmem208 Tmem209 Tmem214 Tmem215 Tmem216 Tmem217
Tmem218 Tmem219 Tmem220 Tmem221 Tmem222 Tmem223 Tmem229a Tmem229b Tmem230 Tmem231 Tmem234 Tmem235 Tmem237 Tmem240 Tmem242 Tmem243 Tmem245 Tmem248 Tmem25 Tmem256 Tmem258 Tmem259 Tmem260 Tmem263 Tmem266
Tmem267 Tmem268 Tmem269 Tmem270 Tmem273 Tmem275 Tmem278 Tmem33 Tmem35b Tmem37 Tmem38a Tmem38b Tmem39a Tmem39b Tmem40 Tmem41b Tmem42 Tmem43 Tmem44 Tmem45a Tmem45b Tmem47 Tmem50a Tmem50b Tmem51
Tmem53 Tmem54 Tmem59 Tmem59l Tmem60 Tmem62 Tmem63a Tmem63b Tmem63c Tmem64 Tmem65 Tmem68 Tmem69 Tmem70 Tmem71 Tmem79 Tmem80 Tmem82 Tmem86a Tmem87a Tmem87b Tmem8b Tmem9 Tmem91 Tmem94
Tmem97 Tmem9b Tmf1 Tmie Tmod2 Tmod3 Tmod4 Tmpo Tmppe Tmprss12 Tmprss13 Tmprss3 Tmprss5 Tmprss6 Tmsb10 Tmsb4x Tmt1a Tmtc1 Tmtc2 Tmtc3 Tmtc4 Tmub1 Tmub2 Tmx1 Tmx2
Tmx3 Tmx4 Tnf Tnfaip1 Tnfaip2 Tnfaip3 Tnfaip6 Tnfaip8 Tnfaip8l1 Tnfaip8l2 Tnfrsf11a Tnfrsf12a Tnfrsf13b Tnfrsf14 Tnfrsf18 Tnfrsf19 Tnfrsf1a Tnfrsf1b Tnfrsf21 Tnfrsf22 Tnfrsf25 Tnfrsf26 Tnfrsf4 Tnfrsf8 Tnfrsf9
Tnfsf10 Tnfsf11 Tnfsf12 Tnfsf13 Tnfsf13b Tnfsf14 Tnfsf8 Tnfsfm13 Tnik Tnip1 Tnip2 Tnk1 Tnk2 Tnks Tnks2 Tnnc2 Tnni1 Tnni3 Tnnt1 Tnpo1 Tnpo2 Tnpo3 Tnrc18 Tnrc6a Tnrc6b
Tnrc6c Tns1 Tns3 Tns4 Tob1 Tob2 Toe1 Togaram1 Tollip Tom1l1 Tom1l2 Tomm20 Tomm20l Tomm22 Tomm34 Tomm40 Tomm40l Tomm5 Tomm6 Tomm7 Tomm70a Top1 Top1mt Top2a Top2b
Top3a Top3b Top6bl Topaz1 Topbp1 Topors Tor1a Tor1aip1 Tor1aip2 Tor1b Tor2a Tor3a Tor4a Tox Tox2 Tox3 Tox4 Tp63 Tpbg Tpcn1 Tpcn2 Tpd52 Tpd52l1 Tpd52l2 Tpgs1
Tpgs2 Tph1 Tph2 Tpi1 Tpk1 Tpm1 Tpm2 Tpm3 Tpm4 Tpmt Tpp1 Tpp2 Tppp Tppp3 Tpr Tpra1 Tprg1l Tprkb Tprn Tpst1 Tpst2 Tpt1 Tpx2 Tra2a Tra2b
Trabd Trabd2b Tradd Traf1 Traf2 Traf3 Traf3ip3 Traf4 Traf5 Traf6 Traf7 Trafd1 Traip Traj11 Traj12 Traj13 Traj15 Traj16 Traj17 Traj18 Traj19 Traj20 Traj21 Traj23 Traj24
Traj25 Traj26 Traj27 Traj28 Traj29 Traj31 Traj32 Traj35 Traj37 Traj38 Traj39 Traj41 Traj42 Traj45 Traj46 Traj47 Traj48 Traj5 Traj6 Traj7 Traj9 Trak2 Tram1 Tram2 Trank1
Trap1 Trappc1 Trappc10 Trappc11 Trappc12 Trappc13 Trappc14 Trappc2 Trappc2b Trappc2l Trappc3 Trappc3l Trappc4 Trappc5 Trappc6a Trappc6b Trappc8 Trav12-1 Trav13d-4 Trav17 Trav3-3 Trav6-2 Trav6-3 Trav6n-6 Trav8d-2
Trbc1 Trbc2 Trbj1-1 Trbj1-2 Trbj1-3 Trbj1-4 Trbj1-5 Trbj1-6 Trbj1-7 Trbj2-1 Trbj2-2 Trbj2-3 Trbj2-4 Trbj2-5 Trbj2-7 Trbv1 Trbv12-1 Trbv12-2 Trbv13-2 Trbv19 Trbv2 Trbv31 Trdj2 Trdmt1 Trdn
Trem1 Trem3 Treml2 Treml4 Treml6 Trex1 Trf Trgv4 Trgv7 Trh Trhde Triap1 Trib1 Trib2 Trib3 Tril Trim11 Trim12c Trim13 Trim14 Trim15 Trim17 Trim2 Trim21 Trim23
Trim24 Trim25 Trim26 Trim27 Trim28 Trim3 Trim30a Trim30b Trim30d Trim32 Trim34a Trim34b Trim35 Trim36 Trim37 Trim39 Trim41 Trim44 Trim45 Trim46 Trim56 Trim58 Trim59 Trim6 Trim63
Trim65 Trim67 Trim68 Trim69 Trim7 Trim72 Trim8 Trim80 Trio Triobp Trip10 Trip11 Trip12 Trip13 Trip4 Trip6 Triqk Trir Trit1 Trmo Trmt1 Trmt10a Trmt10b Trmt10c Trmt11
Trmt112 Trmt13 Trmt1l Trmt2a Trmt2b Trmt44 Trmt5 Trmt6 Trmt61a Trmt9b Trmu Trnau1ap Trnp1 Trnt1 Tro Troap Trp53 Trp53bp1 Trp53bp2 Trp53i11 Trp53i13 Trp53inp1 Trp53inp2 Trp53rka Trp53rkb
Trp73 Trpa1 Trpc3 Trpc4ap Trpc7 Trpm1 Trpm2 Trpm4 Trpm5 Trpm6 Trpm7 Trpm8 Trps1 Trpv1 Trpv2 Trpv4 Trrap Trub2 Tsacc Tsc1 Tsc2 Tsc22d1 Tsc22d2 Tsc22d3 Tsc22d4
Tsen15 Tsen2 Tsen34 Tsen54 Tsfm Tsg101 Tsga10 Tshr Tshz1 Tshz2 Tshz3 Tsks Tsku Tsn Tsnax Tsnaxip1 Tspan11 Tspan13 Tspan14 Tspan15 Tspan17 Tspan2 Tspan31 Tspan32 Tspan33
Tspan4 Tspan5 Tspan6 Tspan7 Tspan9 Tspear Tspo Tspoap1 Tspyl1 Tspyl2 Tspyl3 Tspyl4 Tsr1 Tsr2 Tsr3 Tssc4 Tssk3 Tssk4 Tssk6 Tst Tstd2 Tstd3 Ttbk2 Ttc1 Ttc13
Ttc14 Ttc16 Ttc17 Ttc19 Ttc21a Ttc21b Ttc22 Ttc23 Ttc24 Ttc27 Ttc28 Ttc29 Ttc3 Ttc32 Ttc33 Ttc34 Ttc36 Ttc38 Ttc39a Ttc39b Ttc39c Ttc39d Ttc4 Ttc41 Ttc5
Ttc7 Ttc7b Ttc8 Ttc9 Ttc9c Ttf1 Ttf2 Tti1 Tti2 Ttk Ttl Ttll1 Ttll10 Ttll11 Ttll12 Ttll13 Ttll4 Ttll5 Ttll6 Ttll8 Ttll9 Ttpa Ttpal Ttyh1 Ttyh2
Ttyh3 Tub Tuba1a Tuba1b Tuba1c Tuba3a Tuba4a Tuba8 Tubb2a Tubb2b Tubb3 Tubb4b Tubb5 Tubb6 Tubd1 Tube1 Tubg1 Tubg2 Tubgcp2 Tubgcp3 Tubgcp4 Tubgcp5 Tubgcp6 Tufm Tuft1
Tulp2 Tulp3 Tulp4 Tunar Tusc1 Tusc2 Tusc3 Tut1 Tut4 Tut7 Tvp23a Tvp23b Twf1 Twf2 Twnk Txk Txlna Txlnb Txlng Txn1 Txn2 Txndc11 Txndc12 Txndc15 Txndc16
Txndc17 Txndc2 Txndc5 Txndc9 Txnip Txnl1 Txnl4a Txnl4b Txnrd1 Txnrd2 Tyk2 Tyms Tyr Tyro3 Tyrobp Tysnd1 Tyw1 Tyw2 Tyw3 Tyw5 Tzmp1 U2af1 U2af1l4 U2af2 U2surp
Uaca Uap1 Uap1l1 Uba1 Uba2 Uba3 Uba5 Uba52 Uba6 Uba7 Ubac1 Ubac2 Ubald1 Ubald2 Ubap1 Ubap2 Ubap2l Ubash3a Ubash3b Ubb Ubc Ubd Ube2a Ube2b Ube2c
Ube2d1 Ube2d2a Ube2d3 Ube2e1 Ube2e2 Ube2e3 Ube2f Ube2g1 Ube2g2 Ube2h Ube2i Ube2j1 Ube2j2 Ube2k Ube2l3 Ube2l6 Ube2m Ube2n Ube2o Ube2q1 Ube2q2 Ube2ql1 Ube2r2 Ube2s Ube2t
Ube2u Ube2v1 Ube2v2 Ube2w Ube2z Ube3a Ube3b Ube3c Ube3d Ube4a Ube4b Ubfd1 Ubiad1 Ubl3 Ubl4a Ubl5 Ubl7 Ublcp1 Ubn1 Ubn2 Ubox5 Ubp1 Ubqln1 Ubqln2 Ubqln4
Ubr1 Ubr2 Ubr3 Ubr4 Ubr5 Ubr7 Ubtd1 Ubtd2 Ubxn1 Ubxn10 Ubxn11 Ubxn2a Ubxn2b Ubxn4 Ubxn6 Ubxn7 Ubxn8 Uchl1 Uchl3 Uchl5 Uck1 Uck2 Uckl1 Ucp1 Ucp2
Ufc1 Ufd1 Ufl1 Ufm1 Ufsp1 Ufsp2 Ugcg Ugdh Uggt1 Uggt2 Ugp2 Ugt1a1 Ugt1a6a Ugt8a Uhmk1 Uhrf1 Uhrf2 Uimc1 Ulbp1 Ulk1 Ulk2 Ulk3 Ulk4 Umad1 Umodl1
Umps Unc119 Unc119b Unc13a Unc13b Unc13d Unc45a Unc50 Unc5c Unc5cl Unc5d Unc79 Unc80 Unc93b1 Ung Unk Unkl Upb1 Upf1 Upf2 Upf3a Upf3b Upk2 Upk3b Upk3bl
Upp1 Uprt Uqcc1 Uqcc2 Uqcc3 Uqcc4 Uqcc5 Uqcc6 Uqcr10 Uqcr11 Uqcrb Uqcrc1 Uqcrc2 Uqcrfs1 Uqcrh Uqcrq Urb1 Urb2 Urgcp Urm1 Urod Uros Usb1 Use1 Usf1
Usf2 Usf3 Ush1c Ush1g Ushbp1 Uso1 Usp1 Usp10 Usp11 Usp12 Usp13 Usp14 Usp15 Usp16 Usp17lc Usp18 Usp19 Usp2 Usp20 Usp21 Usp22 Usp24 Usp25 Usp27x Usp28
Usp29 Usp3 Usp30 Usp31 Usp32 Usp33 Usp34 Usp35 Usp36 Usp37 Usp38 Usp39 Usp4 Usp40 Usp42 Usp43 Usp44 Usp45 Usp46 Usp47 Usp48 Usp49 Usp5 Usp53 Usp6nl
Usp8 Usp9x Uspl1 Ust Utp11 Utp14a Utp14b Utp15 Utp18 Utp20 Utp23 Utp25 Utp3 Utp4 Utp6 Uty Uvrag Uvssa Uxs1 Uxt Vac14 Vamp1 Vamp2 Vamp3 Vamp4
Vamp5 Vamp8 Vangl1 Vangl2 Vapa Vars1 Vars2 Vash1 Vash2 Vasn Vasp Vat1 Vat1l Vav1 Vav3 Vax1 Vbp1 Vcan Vcf1 Vcf2 Vcl Vcp Vcpip1 Vcpkmt Vdac1
Vdac2 Vdac3 Vdr Vegfa Vegfb Vegfc Vezf1 Vezt Vgf Vgll1 Vgll2 Vgll3 Vgll4 Vhl Vill Vim Vipas39 Vipr1 Virma Vkorc1 Vkorc1l1 Vldlr Vma12 Vma21 Vma22
Vmac Vmn1r4 Vmn1r88 Vmn2r76 Vmn2r95 Vmp1 Vopp1 Vpreb1a Vps11 Vps13a Vps13b Vps13c Vps13d Vps16 Vps18 Vps25 Vps26a Vps26b Vps26c Vps28 Vps29 Vps33a Vps33b Vps35 Vps35l
Vps36 Vps37a Vps37b Vps37c Vps37d Vps39 Vps45 Vps4a Vps4b Vps50 Vps51 Vps52 Vps53 Vps54 Vps72 Vps8 Vps9d1 Vrk1 Vrk2 Vrk3 Vsig10 Vsir Vstm2a Vsx1 Vsx2
Vta1 Vti1a Vti1b Vwa2 Vwa3a Vwa3b Vwa5a Vwa5b2 Vwa8 Vwc2 Vwf Wac Wapl Wars1 Wars2 Was Wasf1 Wasf2 Washc1 Washc2 Washc3 Washc4 Washc5 Wasl Wbp1
Wbp11 Wbp1l Wbp2 Wbp2nl Wbp4 Wdfy1 Wdfy2 Wdfy3 Wdfy4 Wdhd1 Wdpcp Wdr1 Wdr11 Wdr12 Wdr13 Wdr19 Wdr24 Wdr25 Wdr26 Wdr3 Wdr31 Wdr33 Wdr35 Wdr36 Wdr37
Wdr38 Wdr4 Wdr41 Wdr43 Wdr44 Wdr45 Wdr45b Wdr46 Wdr47 Wdr48 Wdr5 Wdr53 Wdr55 Wdr59 Wdr5b Wdr6 Wdr62 Wdr7 Wdr70 Wdr72 Wdr73 Wdr75 Wdr76 Wdr77 Wdr81
Wdr82 Wdr83 Wdr83os Wdr89 Wdr90 Wdr91 Wdr93 Wdr95 Wdsub1 Wdtc1 Wee1 Wee2 Wfdc1 Wfdc3 Wfdc8 Wfikkn2 Wfs1 Whamm Whr1 Whrn Wif1 Wipf1 Wipf2 Wipf3 Wipi1
Wipi2 Wiz Wls Wnk1 Wnk4 Wnt16 Wnt2b Wnt3 Wnt4 Wnt5b Wnt6 Wnt7a Wnt9b Wrap53 Wrap73 Wrnip1 Wsb1 Wsb2 Wscd1 Wtap Wtip Wwc1 Wwc2 Wwox Wwp1
Wwp2 Wwtr1 Xab2 Xaf1 Xbp1 Xiap Xk Xkr4 Xkr5 Xkr6 Xkr7 Xndc1 Xntrpc Xpa Xpc Xpnpep1 Xpnpep3 Xpo1 Xpo4 Xpo5 Xpo6 Xpo7 Xpot Xpr1 Xrcc1
Xrcc2 Xrcc3 Xrcc4 Xrcc5 Xrcc6 Xrn1 Xrn2 Xrra1 Xtbd1 Xylb Xylt1 Xylt2 Yae1d1 Yaf2 Yap1 Yars1 Yars2 Ybey Ybx1 Ybx2 Ybx3 Ydjc Yeats2 Yeats4 Yes1
Yif1a Yif1b Yipf1 Yipf2 Yipf3 Yipf4 Yipf5 Yipf6 Yjefn3 Yju2 Yju2b Ykt6 Ylpm1 Yme1l1 Yod1 Ypel1 Ypel2 Ypel3 Ypel5 Yrdc Ythdc1 Ythdf1 Ythdf2 Ythdf3 Ywhab
Ywhae Ywhag Ywhah Ywhaq Ywhaz Yy1 Yy2 Zan Zap70 Zar1 Zbed3 Zbed4 Zbed6 Zbp1 Zbtb1 Zbtb11 Zbtb12 Zbtb14 Zbtb17 Zbtb18 Zbtb2 Zbtb20 Zbtb21 Zbtb22 Zbtb24
Zbtb25 Zbtb26 Zbtb3 Zbtb32 Zbtb33 Zbtb34 Zbtb35 Zbtb37 Zbtb38 Zbtb39 Zbtb4 Zbtb40 Zbtb41 Zbtb42 Zbtb43 Zbtb44 Zbtb45 Zbtb46 Zbtb48 Zbtb49 Zbtb5 Zbtb6 Zbtb7a Zbtb7b Zbtb7c
Zbtb8b Zbtb8os Zbtb9 Zc2hc1a Zc2hc1c Zc3h10 Zc3h11a Zc3h11d Zc3h12a Zc3h12b Zc3h12c Zc3h12d Zc3h13 Zc3h14 Zc3h15 Zc3h18 Zc3h3 Zc3h4 Zc3h6 Zc3h7a Zc3h8 Zc3hav1 Zc3hav1l Zc3hc1 Zc4h2
Zcchc10 Zcchc12 Zcchc13 Zcchc14 Zcchc17 Zcchc18 Zcchc2 Zcchc3 Zcchc4 Zcchc7 Zcchc8 Zcchc9 Zcrb1 Zcwpw1 Zdbf2 Zdhhc1 Zdhhc12 Zdhhc13 Zdhhc14 Zdhhc15 Zdhhc16 Zdhhc17 Zdhhc18 Zdhhc19 Zdhhc2
Zdhhc20 Zdhhc21 Zdhhc23 Zdhhc24 Zdhhc3 Zdhhc4 Zdhhc5 Zdhhc6 Zdhhc7 Zdhhc8 Zdhhc9 Zeb1 Zeb2 Zer1 Zfand1 Zfand2a Zfand2b Zfand3 Zfand4 Zfand5 Zfand6 Zfas1 Zfat Zfc3h1 Zfhx3
Zfp1 Zfp1003 Zfp1004 Zfp1005 Zfp1006 Zfp1007 Zfp1008 Zfp101 Zfp105 Zfp106 Zfp109 Zfp11 Zfp110 Zfp111 Zfp112 Zfp113 Zfp114 Zfp119a Zfp119b Zfp12 Zfp120 Zfp128 Zfp13 Zfp141 Zfp142
Zfp143 Zfp146 Zfp148 Zfp157 Zfp160 Zfp169 Zfp180 Zfp182 Zfp184 Zfp185 Zfp189 Zfp2 Zfp202 Zfp207 Zfp212 Zfp213 Zfp217 Zfp219 Zfp229 Zfp235 Zfp236 Zfp239 Zfp24 Zfp248 Zfp251
Zfp26 Zfp260 Zfp263 Zfp266 Zfp267 Zfp268 Zfp27 Zfp273 Zfp275 Zfp276 Zfp277 Zfp28 Zfp280b Zfp280c Zfp280d Zfp281 Zfp282 Zfp286 Zfp292 Zfp296 Zfp3 Zfp30 Zfp300 Zfp316 Zfp318
Zfp319 Zfp322a Zfp324 Zfp326 Zfp329 Zfp335 Zfp341 Zfp345 Zfp346 Zfp35 Zfp354a Zfp354b Zfp354c Zfp358 Zfp36 Zfp362 Zfp365 Zfp367 Zfp369 Zfp36l1 Zfp36l2 Zfp37 Zfp382 Zfp383 Zfp384
Zfp385b Zfp386 Zfp39 Zfp395 Zfp397 Zfp398 Zfp40 Zfp407 Zfp408 Zfp41 Zfp410 Zfp414 Zfp420 Zfp422 Zfp423 Zfp426 Zfp429 Zfp438 Zfp442 Zfp444 Zfp446 Zfp449 Zfp451 Zfp454 Zfp455
Zfp456 Zfp457 Zfp458 Zfp459 Zfp46 Zfp462 Zfp467 Zfp472 Zfp473 Zfp493 Zfp507 Zfp51 Zfp511 Zfp512 Zfp512b Zfp513 Zfp516 Zfp518a Zfp518b Zfp521 Zfp523 Zfp524 Zfp526 Zfp532 Zfp534
Zfp536 Zfp54 Zfp551 Zfp553 Zfp558 Zfp560 Zfp563 Zfp566 Zfp568 Zfp57 Zfp574 Zfp575 Zfp579 Zfp58 Zfp580 Zfp583 Zfp592 Zfp593 Zfp595 Zfp597 Zfp598 Zfp599 Zfp60 Zfp605 Zfp606
Zfp607b Zfp608 Zfp609 Zfp61 Zfp612 Zfp617 Zfp618 Zfp619 Zfp62 Zfp622 Zfp628 Zfp629 Zfp637 Zfp638 Zfp639 Zfp64 Zfp641 Zfp644 Zfp646 Zfp65 Zfp652 Zfp653 Zfp655 Zfp658 Zfp661
Zfp663 Zfp664 Zfp667 Zfp668 Zfp672 Zfp677 Zfp68 Zfp687 Zfp688 Zfp689 Zfp69 Zfp691 Zfp692 Zfp696 Zfp7 Zfp703 Zfp704 Zfp706 Zfp707 Zfp708 Zfp709 Zfp710 Zfp712 Zfp715 Zfp719
Zfp729a Zfp729b Zfp738 Zfp74 Zfp740 Zfp746 Zfp747 Zfp747l1 Zfp748 Zfp750 Zfp758 Zfp759 Zfp760 Zfp763 Zfp764 Zfp764l1 Zfp768 Zfp770 Zfp771 Zfp772 Zfp777 Zfp784 Zfp786 Zfp787 Zfp788
Zfp790 Zfp791 Zfp799 Zfp800 Zfp804a Zfp808 Zfp809 Zfp81 Zfp810 Zfp811 Zfp819 Zfp82 Zfp820 Zfp821 Zfp825 Zfp827 Zfp830 Zfp839 Zfp84 Zfp846 Zfp85 Zfp850 Zfp865 Zfp866 Zfp867
Zfp868 Zfp87 Zfp871 Zfp872 Zfp874a Zfp874b Zfp879 Zfp882 Zfp9 Zfp91 Zfp93 Zfp932 Zfp933 Zfp935 Zfp936 Zfp938 Zfp94 Zfp940 Zfp941 Zfp942 Zfp943 Zfp944 Zfp945 Zfp946 Zfp947
Zfp948 Zfp949 Zfp950 Zfp951 Zfp952 Zfp953 Zfp954 Zfp956 Zfp958 Zfp959 Zfp960 Zfp961 Zfp963 Zfp971 Zfp972 Zfp974 Zfp975 Zfp976 Zfp977 Zfp981 Zfp982 Zfp985 Zfp988 Zfp989 Zfp994
Zfp995 Zfp998 Zfpl1 Zfpm1 Zfpm2 Zfr Zfr2 Zfx Zfyve1 Zfyve16 Zfyve19 Zfyve21 Zfyve26 Zfyve27 Zfyve28 Zfyve9 Zglp1 Zgpat Zgrf1 Zhx1 Zhx2 Zhx3 Zic3 Zic4 Zic5
Zik1 Zim1 Zkscan1 Zkscan14 Zkscan16 Zkscan17 Zkscan2 Zkscan3 Zkscan4 Zkscan5 Zkscan6 Zkscan8 Zmat1 Zmat2 Zmat3 Zmat4 Zmat5 Zmiz1 Zmiz2 Zmpste24 Zmym1 Zmym2 Zmym3 Zmym4 Zmym5
Zmym6 Zmynd10 Zmynd11 Zmynd12 Zmynd15 Zmynd19 Zmynd8 Znfx1 Zng1 Znhit1 Znhit2 Znhit3 Znhit6 Znrd2 Znrf1 Znrf2 Znrf3 Zpbp Zpbp2 Zpr1 Zranb1 Zranb2 Zranb3 Zrsr2 Zrsr2-ps1
Zscan10 Zscan12 Zscan2 Zscan20 Zscan21 Zscan22 Zscan26 Zscan29 Zswim2 Zswim3 Zswim4 Zswim5 Zswim6 Zswim7 Zswim8 Zswim9 Zup1 Zw10 Zwilch Zwint Zxdc Zyg11a Zyg11b Zyx Zzef1
Zzz3
